RIPK4 (receptor interacting serine/threonine kinase 4)
Homo sapiens, KEA3, GTEx.coexp library

Content: genes co-expressed with the kinase across GTEx samples

Co-expressed genes (300):
A2ML1, ABTB3, ACOX3, ADH7, ALDH3A1, ALDH3B2, ALS2CL, ANXA1, AQP3, ARF6, ARHGEF5, ARL4D, ATG9B, BARX2, BICDL2, BMAL2, BNIPL, C15orf62, C19orf33, C1orf116, C6orf132, CALML3, CAPN1, CAPN14, CAPNS2,
CARD14, CBLC, CCDC120, CD164L2, CDCP1, CDKN2B, CELSR1, CERS3, CHMP4C, CIMAP2, CLCA2, CLIC3, CLINT1, CNFN, CPNE3, CRABP2, CRB3, CRCT1, CRNN, CRYBG1, CRYBG2, CSTA, CTNND1, CWH43, CYP4F29P,
CYP4F35P, CYSRT1, DAPL1, DGKA, DHRS1, DSC2, DSG1-AS1, DSG3, DTX2, DUOXA1, DYNAP, ECM1, EDAR, EHF, EIF6, EMP1, ENDOU, EPHA1, EPHA2, EPHX3, EPIST, EPN3, EPS8L1, EPS8L2, ERO1A,
ESPL1, ESRP1, ESRP2, EVPL, EVPLL, F11R, FABP5, FAM110C, FAM135A, FBXW10B, FGFBP1, FTLP10, FUT3, FUT6, FZD10, GBP6, GGT6, GID8, GIPC1, GJB2, GJB5, GJB6, GLTP, GNA15, GOLGA2P7,
GPR157, GPR78, GPR87, GRB7, GRHL1, GRHL2, GRHL3, GSDMC, GSTP1, HES2, HOXB1, IGSF3, IL18, IL1RN, INAVA, IPPK, IQANK1, IRF6, IVL, JUP, KCNK6, KDF1, KLF5, KLK10, KLK11,
KLK13, KLK8, KRT13, KRT15, KRT16P3, KRT4, KRT5, KRT78, LAD1, LINC00958, LINC02178, LINC02487, LINC02560, LINC02621, LPAR5, LY6D, LYPD2, LYPD3, MAB21L3, MAB21L4, MAL, MAL2, MALL, MAPK13, MARK2,
MAST4, MEAK7, MGST2, MIR205HG, MPZL2, MPZL3, MROH6, MUC21, MYO5B, N4BP3, NAA20, NCCRP1, NECTIN1, NECTIN4, NFE2L2, NHERF1, NIBAN2, NIPAL1, NLRX1, NMU, NUAK2, OR7E14P, OR7E91P, OTOP3, OVOL1,
PADI1, PAX9, PGLYRP3, PGM2, PHACTR4, PHLDB3, PIGN, PITX1, PKP3, PLD2, PLEKHM1, PLEKHN1, PPL, PPP4R1, PRDM1, PROM2, PRRG2, PRRG4, PRSS22, PRSS27, PTK6, PYM1, RAB10, RAB11A, RAB25,
RAB27B, RAB38, RABGGTA, RAET1E, RAET1G, RAET1L, RAPGEFL1, RARG, RASSF10, RBBP8NL, RCOR1, REEP4, RELCH, RHBDL2, RHCG, RHOD, RHOV, RNF222, RNF223, RNF225, RREB1, S100A14, S100A16, S100A2, SACK1A,
SACK1C, SACK1G, SACK1H, SAMD5, SCEL, SCRIB, SDC1, SDCBP2, SEMA3F, SEMA4B, SERPINB13, SERPINB2, SFN, SH2D3A, SH3GL1, SIM2, SLK, SLURP1, SMAGP, SOWAHC, SOX15, SPINK5, SPINT1, SPRR1A, SPRR1B,
SPRR2A, SPRR3, SRD5A1, SSH3, STAP2, STK24, SULT2B1, TACSTD2, TBX6, TGM1, TGM3, THSD4, TICAM1, TMEM134, TMEM184A, TMEM40, TMEM79, TMOD3, TMPRSS11A, TMPRSS11B, TMPRSS11BNL, TMPRSS11D, TMPRSS11E, TMPRSS11F, TMPRSS11GP,
TMPRSS4, TP53AIP1, TPRG1, TPRXL, TRIM16, TRIM29, TRPV4, TTC22, TTC9, TTLL12, TXN, TXNDC17, UGT1A7, USH1G, USP6NL, VAMP8, VAV3, VPS4B, VSIG10L, ZBTB5, ZBTB7C, ZDHHC13, ZDHHC5, ZNF185, ZSWIM4
